Gene list: Human T-cell leukemia virus type 3
Species: Homo sapiens
Database: Enrichr library Rare Diseases GeneRIF Gene Lists
Set type: genes associated with a disease
Resource: https://www.ncbi.nlm.nih.gov/gene/about-generif

Genes (119):
- CROCC (ciliary rootlet coiled-coil, rootletin)
- EIF3E (eukaryotic translation initiation factor 3 subunit E)
- TAB2 (TGF-beta activated kinase 1 (MAP3K7) binding protein 2)
- CD44 (CD44 molecule (IN blood group))
- CXCR4 (C-X-C motif chemokine receptor 4)
- SPOCK3 (SPARC (osteonectin), cwcv and kazal like domains proteoglycan 3)
- TIGAR (TP53 induced glycolysis regulatory phosphatase)
- IKBKG (inhibitor of nuclear factor kappa B kinase regulatory subunit gamma)
- IKBKE (inhibitor of nuclear factor kappa B kinase subunit epsilon)
- MIR223 (microRNA 223)
- RNASET2 (ribonuclease T2)
- BCL2A1 (BCL2 related protein A1)
- SAMHD1 (SAM and HD domain containing deoxynucleoside triphosphate triphosphohydrolase 1)
- FSCN2 (fascin actin-bundling protein 2, retinal)
- STAT1 (signal transducer and activator of transcription 1)
- FOXO4 (forkhead box O4)
- CCR4 (C-C motif chemokine receptor 4)
- BCL2 (BCL2 apoptosis regulator)
- IL2RB (interleukin 2 receptor subunit beta)
- CRTC3 (CREB regulated transcription coactivator 3)
- PTEN (phosphatase and tensin homolog)
- CD7 (CD7 molecule)
- CCND2 (cyclin D2)
- SOCS1 (suppressor of cytokine signaling 1)
- FOXP3 (forkhead box P3)
- STING1 (stimulator of interferon response cGAMP interactor 1)
- CISH (cytokine inducible SH2 containing protein)
- CD69 (CD69 molecule)
- PIK3CA (phosphatidylinositol-4,5-bisphosphate 3-kinase catalytic subunit alpha)
- FHL3 (four and a half LIM domains 3)
- VEGFA (vascular endothelial growth factor A)
- TNF (tumor necrosis factor)
- TXNIP (thioredoxin interacting protein)
- MIR145 (microRNA 145)
- CIITA (class II major histocompatibility complex transactivator)
- TNFAIP3 (TNF alpha induced protein 3)
- MAP3K14 (mitogen-activated protein kinase kinase kinase 14)
- AICDA (activation induced cytidine deaminase)
- MIR150 (microRNA 150)
- LYN (LYN proto-oncogene, Src family tyrosine kinase)
- SLC2A1 (solute carrier family 2 member 1)
- XRCC5 (X-ray repair cross complementing 5)
- SIRT1 (sirtuin 1)
- FADD (Fas associated via death domain)
- IFNL3 (interferon lambda 3)
- XPO1 (exportin 1)
- AKT1 (AKT serine/threonine kinase 1)
- BCL2L11 (BCL2 like 11)
- CD70 (CD70 molecule)
- GSTM1 (glutathione S-transferase mu 1)
- HLA-G (major histocompatibility complex, class I, G)
- SPN (sialophorin)
- CXCL12 (C-X-C motif chemokine ligand 12)
- BCL2L1 (BCL2 like 1)
- PTPRC (protein tyrosine phosphatase receptor type C)
- CREB1 (cAMP responsive element binding protein 1)
- CADM1 (cell adhesion molecule 1)
- JUND (JunD proto-oncogene, AP-1 transcription factor subunit)
- TBK1 (TANK binding kinase 1)
- CA9 (carbonic anhydrase 9)
- NRP1 (neuropilin 1)
- MAPK3 (mitogen-activated protein kinase 3)
- SP1 (Sp1 transcription factor)
- ATF3 (activating transcription factor 3)
- DOK3 (docking protein 3)
- PIAS3 (protein inhibitor of activated STAT 3)
- CCND1 (cyclin D1)
- HAVCR2 (hepatitis A virus cellular receptor 2)
- NDRG2 (NDRG family member 2)
- CYP1A1 (cytochrome P450 family 1 subfamily A member 1)
- SPP1 (secreted phosphoprotein 1)
- IL27 (interleukin 27)
- ICAM1 (intercellular adhesion molecule 1)
- CREBBP (CREB binding lysine acetyltransferase)
- CD209 (CD209 molecule)
- ADAR (adenosine deaminase RNA specific)
- NFKB1 (nuclear factor kappa B subunit 1)
- DLG1 (discs large MAGUK scaffold protein 1)
- CDK5 (cyclin dependent kinase 5)
- PAK3 (p21 (RAC1) activated kinase 3)
- TXN (thioredoxin)
- CCL1 (C-C motif chemokine ligand 1)
- GSK3B (glycogen synthase kinase 3 beta)
- IRF4 (interferon regulatory factor 4)
- SEMA4D (semaphorin 4D)
- JAK3 (Janus kinase 3)
- BCL3 (BCL3 transcription coactivator)
- TP53 (tumor protein p53)
- NFKBIZ (NFKB inhibitor zeta)
- PTPN6 (protein tyrosine phosphatase non-receptor type 6)
- CASP8 (caspase 8)
- IRF3 (interferon regulatory factor 3)
- NOS2 (nitric oxide synthase 2)
- UPF1 (UPF1 RNA helicase and ATPase)
- JUN (Jun proto-oncogene, AP-1 transcription factor subunit)
- IFN1@ (interferon, type 1, cluster)
- PRMT5 (protein arginine methyltransferase 5)
- MAPK1 (mitogen-activated protein kinase 1)
- CD40LG (CD40 ligand)
- HLA-A (major histocompatibility complex, class I, A)
- SMARCA4 (SWI/SNF related BAF chromatin remodeling complex subunit ATPase 4)
- DPYSL2 (dihydropyrimidinase like 2)
- WRN (WRN RecQ like helicase)
- DOK2 (docking protein 2)
- DOK1 (docking protein 1)
- GSTT1 (glutathione S-transferase theta 1)
- BCL11B (BCL11 transcription factor B)
- BAD (BCL2 associated agonist of cell death)
- CHUK (component of inhibitor of nuclear factor kappa B kinase complex)
- ATM (ATM serine/threonine kinase)
- BAX (BCL2 associated X, apoptosis regulator)
- PAK1 (p21 (RAC1) activated kinase 1)
- FUT7 (fucosyltransferase 7)
- IFNB1 (interferon beta 1)
- STAT3 (signal transducer and activator of transcription 3)
- CRTC1 (CREB regulated transcription coactivator 1)
- BIRC5 (baculoviral IAP repeat containing 5)
- CRTC2 (CREB regulated transcription coactivator 2)
- BIRC3 (baculoviral IAP repeat containing 3)
